odontogenesis
Homo sapiens, Gene Ontology annotations

The process whose specific outcome is the progression of a tooth or teeth over time, from formation to the mature structure(s). A tooth is any hard bony, calcareous, or chitinous organ found in the mouth or pharynx of an animal and used in procuring or masticating food.

Identifier: GO:0042476
Synonyms: odontogeny; odontosis; tooth morphogenesis
Parent terms: is a animal organ morphogenesis
Child terms with annotated genes: tooth mineralization (13); odontogenesis of dentin-containing tooth (39); tooth eruption (1)
Aspect: biological process
Evidence codes: IDA direct assay; IEA electronic annotation; IEP expression pattern; IGI genetic interaction; IMP mutant phenotype; ISS sequence or structural similarity; NAS non-traceable author statement

Genes annotated directly (24):
- ACP4 (acid phosphatase 4): involved in, IMP PMID:27843125
- OSR2 (odd-skipped related transciption factor 2): involved in, ISS
- AQP3 (aquaporin 3 (Gill blood group)): involved in, IEP PMID:12522663
- COL1A2 (collagen type I alpha 2 chain): involved in, NAS PMID:1740554
- SSUH2 (ssu-2 homolog): involved in, IMP PMID:27680507
- TMT1A (thiol methyltransferase 1A): involved in, IMP PMID:34790668
- TGFB3 (transforming growth factor beta 3): involved in, NAS PMID:18078367
- BCOR (BCL6 corepressor): involved in, IMP PMID:17517692
- AQP1 (aquaporin 1 (Colton blood group)): involved in, IEP PMID:12522663
- BMP4 (bone morphogenetic protein 4): involved in, IGI with UniProtKB:P13297 PMID:11023873
- ZNF22 (zinc finger protein 22): involved in, NAS PMID:14630903
- TGFB2 (transforming growth factor beta 2): involved in, NAS PMID:18078367
- PITX2 (paired like homeodomain 2): involved in, IMP PMID:14630904
- TUFT1 (tuftelin 1): involved in, NAS PMID:12489194
- FGF8 (fibroblast growth factor 8): involved in, IEP PMID:17394220
- AXIN2 (axin 2): involved in, IMP PMID:15042511; IMP PMID:16432638
- OSR1 (odd-skipped related transcription factor 1): involved in, ISS; IEA
- INHBA (inhibin subunit beta A): involved in, IGI with UniProtKB:Q04999 PMID:10932194
- LAMB1 (laminin subunit beta 1): involved in, IDA PMID:15894315
- CEMP1 (cementum protein 1): involved in, IDA PMID:21929512
- WNT10A (Wnt family member 10A): involved in, IMP PMID:17847007; IMP PMID:19559398
- FGFR2 (fibroblast growth factor receptor 2): involved in, ISS
- AQP5 (aquaporin 5): involved in, IEP PMID:12522663
- AQP6 (aquaporin 6): involved in, IEP PMID:12522663

Genes annotated directly: involved in, IEA (5):
- GAS1 (growth arrest specific 1)
- ID3 (inhibitor of DNA binding 3)
- MSX1 (msh homeobox 1)
- RHOA (ras homolog family member A)
- SP6 (Sp6 transcription factor)

Further genes annotated to more specific terms (44):
- ALPL (alkaline phosphatase, biomineralization associated)
- AMBN (ameloblastin)
- AMELX (amelogenin X-linked)
- AMELY (amelogenin Y-linked)
- AMTN (amelotin)
- ANKH (ANKH inorganic pyrophosphate transport regulator)
- ANKRD11 (ankyrin repeat domain 11)
- BMP2 (bone morphogenetic protein 2)
- BSG (basigin (Ok blood group))
- CAMP (cathelicidin antimicrobial peptide)
- CFTR (CF transmembrane conductance regulator)
- COL1A1 (collagen type I alpha 1 chain)
- CSF3R (colony stimulating factor 3 receptor)
- CTNNA1 (catenin alpha 1)
- DSPP (dentin sialophosphoprotein)
- EDA (ectodysplasin A)
- ENAM (enamelin)
- FAM20A (FAM20A golgi associated secretory pathway pseudokinase)
- FAM20C (FAM20C golgi associated secretory pathway kinase)
- FOXC1 (forkhead box C1)
- FOXI3 (forkhead box I3)
- GLI2 (GLI family zinc finger 2)
- HACD1 (3-hydroxyacyl-CoA dehydratase 1)
- HDAC1 (histone deacetylase 1)
- HDAC2 (histone deacetylase 2)
- ITGB6 (integrin subunit beta 6)
- KLK4 (kallikrein related peptidase 4)
- KLK5 (kallikrein related peptidase 5)
- MMP20 (matrix metallopeptidase 20)
- ODAM (odontogenic, ameloblast associated)
- RELT (RELT TNF receptor)
- ROGDI (rogdi atypical leucine zipper)
- SCN10A (sodium voltage-gated channel alpha subunit 10)
- SCN5A (sodium voltage-gated channel alpha subunit 5)
- SERPINE1 (serpin family E member 1)
- SLC24A4 (solute carrier family 24 member 4)
- SLC34A1 (solute carrier family 34 member 1)
- SLC4A2 (solute carrier family 4 member 2)
- STIM1 (stromal interaction molecule 1)
- TBX1 (T-box transcription factor 1)
- TGFB1 (transforming growth factor beta 1)
- TSPEAR (thrombospondin type laminin G domain and EAR repeats)
- WLS (Wnt ligand secretion mediator)
- WNT6 (Wnt family member 6)
